Organism: Homo sapiens
Source: ChEA3 tissue library, brain
Content: genes co-expressed with the factor in samples of this tissue

Co-expressed genes (300):
RP11-430G17.1, AF038458.4, AMTN, DCP1A, RP11-259P15.4, SMC4, RP11-63A23.2, C5orf34, RRM2, AC013267.1, NT5DC3, RP3-520B18.1, FANCB, HMGN2, MEIOB, DUSP10, RP11-351O1.4, ATAD2, MASTL, RP11-529A4.4, DNAJC19P5, SYNE2, HMGB1, SRSF10, HEY1,
HELLS, AC006042.8, HSPD1P5, H2AZ1, RP11-646I6.3, FAM111A, MMS22L, RP11-51L5.5, FOXG1, SRSF3, NHSL1, NUP107, NUSAP1, SMC3, ESCO2, LINC03124, UPK3BL1, BARD1, FANCD2, FANCI, RAD51AP1, RPL30P2, NDC80, ZGRF1, CENPK,
NFIA, MCC, BRCA1, CCAR1, CDCA7L, H3-3B, UHRF1, CDK1, HMGB2, OSTCP8, LBR, GLYATL1P2, MCRS1, NXNL2, MCM3, EEF1A1P20, PHIP, NFIB, CDCA7, CASP2, MPPED2, TOB1, MGAT4EP, AC009237.17, AC009238.7,
KIF11, ARRDC3, POLQ, NCAPD3, KIF22, CBX5, MAPK1IP1L, LRRN4, CREB5, BZW1, SETP17, MAD2L1, THOC2, RRM1, RALGAPA1P1, UBE2T, SUPT16H, INHBB, PLK4, BLM, TECRL, ZDHHC13, BCL11A, MKI67, SREK1,
PRDX3, NCAPG, NUF2, CCDC14, RP11-30B1.1, CKS2, RP11-1072C15.1, MCTP2, DUXAP9, RP11-113D6.10, WDHD1, BRCA2, STK4, ADGRE3, MRE11, RBL1, THUMPD1, ZNF98, BRIP1, RBBP8, PCNA, RMI1, SLX4IP, WEE1, MCM7,
SPC24, WDR76, ALG10B, CDC25C, CTCFL, UTS2B, DTL, CDON, PTBP2, BUB1B, ARF6, SRSF6, RP11-211A18.2, DEPDC1B, ANP32E, ADGRE4P, ARHGAP11A, RP11-307A17.2, CCND2, EXOSC8, THRAP3, WTAP, KIF20B, HMGA2, NDUFV2P1,
RACGAP1, P3H2, PSMB5, ASPM, KIF23, GMPS, G6PC1, FOXM1, SKA1, SGO1, TMEM106A, MTERF3, ZWINT, ANXA8, EFCAB3, CLSPN, FAM111B, CDCA2, TTC34, FOS, TRMT13, ARX, ACAT2, DNA2, OCLN,
KLHL28, SLC16A4, PPP6R3, CARD8, TCF4, PRIM1, NLGN4Y, UGGT2, VRK2, NDC1, CENPE, ESPL1, MCM4, IQGAP3, MIR1915HG, PGM3, HAT1, TRIM59, RPSAP60, CKAP2L, ALPK1, PRR11, LRR1, PLCE1, SLC7A9,
EXO1, CHEK1, SUMO1, NASP, TTC39DP, RUMY1, RDX, NCAPH, TMPO, FANCA, PRIM2, E2F2, AKAP13, CSRP2, TTC17, ZNF284, PRRG4, REST, PCLAF, CEP152, SNRPE, TMEM33, IGDCC4, RP11-164H5.1, DDIAS,
GUSBP3, CENPU, DERL2, TRAPPC3L, ETNK1, MPHOSPH9, CNOT2, KIF14, RP11-274J2.1, RP11-458D21.5, TLK1, TUBB, PER2, XRCC5, RP11-274B21.2, RP11-453N18.1, INTS7, LRRIQ1, VRK1, AURKB, CEP112, ING3, SET, RBBP4, CHD9,
RIN2, IYD, ECT2, TRA2A, TPH2, VNN3P, FANCL, GLYATL1, NOC3L, NEDD1, DCLRE1C, PRTFDC1, SLCO4C1, ARID2, SMC2, RP1-76C18.1, SYNC, C18orf54, PDK1, ANKRD10, SUGT1, C2orf76, MARCKS, HNRNPR, GJC1,
SCML2, QTRT2, ZNF22, P2RY4, C2orf68, HNRNPA2B1, PARP2, SIGLEC10, RMI2, CCDC138, FBXO48, ASPN, ZNF43, SRSF2, ADH5, RP11-758G22.2, CASP14, RINT1, FABP5P5, RANBP17, ACSBG2, MELK, CDKN3, ERO1A, AC156455.2

Transcription factor: E2F8 (E2F transcription factor 8)
